Gene set: arhgdia
Organism: Homo sapiens
Source: Harmonizome dataset GeneRIF Biological Term Annotations
Set type: biological term
Association: gene-biological term associations from literature-supported statements describing functions of genes
Measurement: association by literature curation
Rho GDP dissociation inhibitor (GDI) alpha. This gene encodes a protein that plays a key role in the regulation of signaling through Rho GTPases. The encoded protein inhibits the disassociation of Rho family members from GDP (guanine diphosphate), thereby maintaining these factors in an inactive state. Activity of this protein is important in a variety of cellular processes, and expression of this gene may be altered in tumors. Mutations in this gene have been found in individuals with nephrotic syndrome, type 8. Alternate splicing results in multiple transcript variants. [provided by RefSeq, Jul 2014] (NCBI Entrez Gene Database, 396)

Genes (3):
- ARHGDIA (Rho GDP dissociation inhibitor alpha)
- TM4SF1 (transmembrane 4 L six family member 1)
- COBLL1 (cordon-bleu WH2 repeat protein like 1)
